Organism: Homo sapiens
Source: MSigDB 2026.2.Hs, Human Phenotype Ontology

Members (157):
AFF4, LTBP1, KMT2D, SATB2, SHANK3, ARID1A, SMC3, EXOC8, ATP6V1B2, CHD1, CNOT2, LTBP3, MED27, FGF5, COX5A, MOGS, BORCS8, KDM6A, PPM1B, REL, SEC31A, BICRA, BCL11A, KDM6B, AP3B2,
TBCK, CACHD1, RAC3, MAU2, MARK2, NOTCH2, SRCAP, CLP1, SPOP, HDAC8, DPYD, CAMTA1, KCNN3, GTF3C3, VPS51, KCNK9, ROR2, NRCAM, MDGA2, NAA10, ATXN7L3, TMCO1, CNTNAP2, EP300, SLC25A24,
NXN, CDC42BPB, OTUD6B, SLC30A9, ABCC9, BRCA1, ASXL3, EGFR, GJA5, RHOBTB2, INPP4A, DONSON, ZNF699, GNB2, SLC35C1, ASXL2, DVL3, BRD4, STAG1, SLCO2A1, SMC1A, RNU2-2, VPS33A, BMP1, ESAM,
DVL1, MBD5, TAF6, TBX4, SEPHS1, DDB1, SMARCA2, MAB21L1, RNF2, PNPLA6, SMARCB1, CSF1R, WDR83OS, UFC1, RPS23, TENT5A, FBN1, CTCF, DOCK7, C1GALT1C1, DENND5A, FRMD4A, ASCC3, TIMM50, SPEN,
ALDH3A2, FBXO11, VARS1, HSPG2, PACS1, MAF, NIPBL, CHMP1A, CCDC47, ARHGEF2, ARID2, MAB21L2, SHOC2, KCNK4, PRR12, SMARCE1, ACTB, GJA8, JKAMP, PPFIA3, MAN1B1, TAF1, RNU4-2, RAD21, SMAD4,
MGAT2, HPDL, HPGD, CAMKMT, WNT5A, KCNJ8, CREBBP, ORC1, XPO1, ARID1B, SLC4A10, VPS13B, HID1, SLC6A9, FBXL4, SLC3A1, KMT2A, SMARCC2, NOTCH3, SMARCA4, PGM2L1, PREPL, RUSC2, H4C5, SOX11,
FZD2, MADD, PIGB, DEPDC5, KCNH1, PUF60, HECTD4

Set: HP_LONG_EYELASHES
Long eyelashes. Mid upper eyelash length >10 mm or increased length of the eyelashes (subjective). [PMID:19125427, PMID:26288407]
Exact source: HP:0000527
